Organism: Saccharomyces cerevisiae S288C
Source: Saccharomyces Genome Database phenotype annotations

Genes whose perturbation gives this phenotype (1):
- PNP1 (purine-nucleoside phosphorylase): null, classical genetics PMID:11466296

Phenotype: chemical compound excretion: increased (guanosine)
Parent terms: is a chemical compound excretion: increased
